Organism: Homo sapiens
Source: Gene Ontology annotations
Aspect: molecular function
Evidence codes: IBA biological aspect of ancestor; IDA direct assay; IEA electronic annotation; IMP mutant phenotype; IPI physical interaction; ISS sequence or structural similarity

Genes annotated directly (12):
- TLR7 (toll like receptor 7): enables, ISS; IEA
- PRKRA (protein activator of interferon induced protein kinase EIF2AK2): enables, IBA
- TARBP2 (TARBP2 subunit of RISC loading complex): enables, IDA PMID:15973356; IEA; IBA
- ARB2BP (ARB2 family member B, pseudogene): contributes to, IBA
- AGO2 (argonaute RISC catalytic component 2): contributes to, IDA PMID:15973356; IDA PMID:19701182 | enables, IDA PMID:17495927; IEA
- TLR9 (toll like receptor 9): enables, IMP PMID:15723075
- ARB2A (ARB2 cotranscriptional regulator A): contributes to, IBA
- MECP2 (methyl-CpG binding protein 2): enables, IEA
- FMR1 (fragile X messenger ribonucleoprotein 1): enables, IDA PMID:17057366
- DHX9 (DExH-box helicase 9): enables, IDA PMID:23361462
- DICER1 (dicer 1, ribonuclease III): enables, IDA PMID:15973356
- MBD2 (methyl-CpG binding domain protein 2): enables, IEA

Complexes and other annotated entities (1):
- C3PO endoribonuclease complex: enables, IPI PMID:21552258

GO term: siRNA binding
Binding to a small interfering RNA, a 21-23 nucleotide RNA that is processed from double stranded RNA (dsRNA) by an RNAse enzyme.
Identifier: GO:0035197
Synonyms: small interfering RNA binding
Parent terms: is a regulatory RNA binding
